regulation of smooth muscle cell proliferation
Rattus norvegicus, Gene Ontology annotations

Any process that modulates the frequency, rate or extent of smooth muscle cell proliferation.

Identifier: GO:0048660
Synonyms: regulation of SMC proliferation
Parent terms: is a regulation of cell population proliferation
Regulates: regulates smooth muscle cell proliferation
Child terms with annotated genes: positive regulation of smooth muscle cell proliferation (141); negative regulation of smooth muscle cell proliferation (89); regulation of vascular associated smooth muscle cell proliferation (111)
Aspect: biological process
Evidence codes: IEA electronic annotation; IEP expression pattern; IMP mutant phenotype; ISO sequence orthology; ISS sequence or structural similarity

Genes annotated directly (11):
- Ctnnb1 (catenin beta 1): involved in, ISS; ISO
- Bmp4 (bone morphogenetic protein 4): acts upstream of or within, ISO
- Kcnn4 (potassium calcium-activated channel subfamily N member 4): involved in, IMP PMID:26439051
- Nr4a3 (nuclear receptor subfamily 4, group A, member 3): involved in, ISS; ISO
- Pde1a (phosphodiesterase 1A): involved in, IMP PMID:16514069
- Tacr1 (tachykinin receptor 1): involved in, IMP PMID:21777465
- Xrcc5 (X-ray repair cross complementing 5): involved in, ISO
- Nppc (natriuretic peptide C): involved in, IEP PMID:11742834
- Tcf7l2 (transcription factor 7 like 2): involved in, IEA; ISO
- Xrcc6 (X-ray repair cross complementing 6): involved in, IEA; ISO
- Prkdc (protein kinase, DNA-activated, catalytic subunit): involved in, ISO

Further genes annotated to more specific terms (219):
Abcc4 Ace2 Adamts1 Adipoq Ager Agt Aif1 Akr1b1 Akt1 Alox12 Ang Apln Apod Apoe Bmp2 Bmpr1a Bmpr2 C3ar1 Calcrl Camk2d Cav1 Ccl5 Ccn4 Cdh13 Cdkn1a
Cdkn1b Cnn1 Comt Ctnnbip1 Cx3cl1 Cyba Ddr2 Ddx39b Dnmt1 Drd4 Edn1 Efemp2 Egfr Egr1 Elane Ereg Ern1 Esr1 Esr2 Fgf2 Fgf9 Fgfr2 Flt1 Foxj2 Foxp1
Gja1 Gna12 Gna13 Gnai2 Gnai3 Gper1 Grk2 Gsk3b Gstp1 Hbegf Hdac1 Hdac4 Hes5 Hif1a Hmgcr Hmox1 Hpgd Htr1b Id2 Ifng Igf1 Igf1r Igfbp3 Igfbp5 Il10
Il12a Il12b Il13 Il15 Il18 Il6 Il6r Ilk Irak1 Irak4 Itga2 Itgb3 Jak2 Jun Klf4 Ldlrap1 Map3k5 Map3k7 Mdm2 Mef2c Mef2d Mfn2 Mir1 Mir106a Mir125a
Mir130a Mir133a1 Mir135b Mir137 Mir140 Mir143 Mir145 Mir146a Mir17 Mir182 Mir185 Mir1a-1 Mir208a Mir20a Mir21 Mir214 Mir221 Mir222 Mir223 Mir26a1 Mir27a Mir27b Mir301a Mir322 Mir322-2
Mir339 Mir34a Mir3582 Mir448 Mir499a Mir503 Mir503-2 Mir665 Mir96 Mirlet7g Mmp2 Mmp9 Mnat1 Mtor Myb Myc Myd88 Myocd Nampt Ndrg2 Ndrg4 Nos3 Notch3 Nox1 Nppb
Npr1 Npr3 Npy5r Nqo2 Orc1 P2ry6 Pak1 Park7 Pdcd4 Pde4d Pdgfb Pdgfd Pdgfrb Phb1 Pik3ca Pik3r1 Poldip2 Ppard Pparg Ppargc1a Prkca Prkg1 Ptafr Pten Ptgir
Ptgis Ptgs2 Ptk2 Rab5a Rab5al1 Ralbp1 Rbpj Rgcc Rgs5 Rhoa Rps6kb1 S1pr1 S1pr2 Serpinf2 Sf1 Shc1 Skp2 Smpd3 Sod2 Src Stat1 Stat4 Stat5b Sulf1 Tafa5
Tert Tgfb1 Tgfb3 Tgfbr2 Tgm2 Thbs1 Timp3 Tlr4 Tnf Tnfaip3 Tp53 Tpm1 Traf6 Trib1 Vegfa Vip Vipr2 Xbp1 Zfp143
